Organism: Mus musculus
Source: miEAA, GO Annotations indirect mature

microRNAs (3):
- mmu-miR-5101
- mmu-miR-155-5p
- mmu-miR-223-3p

microRNA set: post-embryonic forelimb morphogenesis (GO:0035128)
